# voltage-gated potassium channel activity involved in cardiac muscle cell action potential repolarization

Organism: Bos taurus
Source: Gene Ontology annotations
Aspect: molecular function
Evidence codes: IEA electronic annotation

Enables the transmembrane transfer of a potassium ion by a voltage-gated channel through the plasma membrane of a cardiac muscle cell contributing to the repolarization phase of an action potential. A voltage-gated channel is a channel whose open state is dependent on the voltage across the membrane in which it is embedded.

Genes annotated directly (2):
- KCNJ2 (potassium inwardly rectifying channel subfamily J member 2): enables, IEA
- KCNQ1 (potassium voltage-gated channel subfamily Q member 1): enables, IEA

Further genes annotated to more specific terms (4):
SCN2B, KCNA5, KCNJ5, KCNH2

Identifier: GO:0086008
Parent terms: is a voltage-gated potassium channel activity
Child terms with annotated genes: voltage-gated potassium channel activity involved in bundle of His cell action potential repolarization (1); voltage-gated potassium channel activity involved in atrial cardiac muscle cell action potential repolarization (3); voltage-gated potassium channel activity involved in SA node cell action potential repolarization (1); voltage-gated potassium channel activity involved in ventricular cardiac muscle cell action potential repolarization (3)
